# ATROPINE

Organism: Homo sapiens
Source: DSigDB
Evidence: ChEMBL activity

Targets (1):
- CHRM1 (cholinergic receptor muscarinic 1)
